# fatty acid alpha-oxidation

Organism: Drosophila melanogaster
Source: Gene Ontology annotations
Aspect: biological process
Evidence codes: IBA biological aspect of ancestor; ISS sequence or structural similarity; NAS non-traceable author statement

A metabolic pathway by which 3-methyl branched fatty acids are degraded. These compounds are not degraded by the normal peroxisomal beta-oxidation pathway, because the 3-methyl blocks the dehydrogenation of the hydroxyl group by hydroxyacyl-CoA dehydrogenase. The 3-methyl branched fatty acid is converted in several steps to pristenic acid, which can then feed into the beta-oxidative pathway.

Genes annotated directly (2):
- Hacl (2-hydroxyacyl-CoA lyase): involved in, IBA; ISS PMID:22758915
- Amacr (Alpha-methylacyl-CoA racemase): involved in, NAS PMID:22758915

Identifier: GO:0001561
Parent terms: is a fatty acid catabolic process; is a fatty acid oxidation
